Hepatitis B, Chronic
Homo sapiens, Harmonizome dataset CTD Gene-Disease Associations

Link: http://ctdbase.org/detail.go?type=disease&acc=MESH:D019694
Set type: disease
Association: gene-disease associations by manual literature curation
Measurement: association by literature curation

Genes (7):
- UBE2L3 (ubiquitin conjugating enzyme E2 L3)
- HP (haptoglobin)
- HLA-C (major histocompatibility complex, class I, C)
- HLA-DPA1 (major histocompatibility complex, class II, DP alpha 1)
- HLA-DPB1 (major histocompatibility complex, class II, DP beta 1)
- CCN2 (cellular communication network factor 2)
- IFNA2 (interferon alpha 2)
